appendiceal neoplasm
Drosophila melanogaster, Alliance of Genome Resources disease annotations

Tumors or cancer of the APPENDIX.

Identifier: DOID:11240
Synonyms: appendiceal neoplasms; appendix neoplasm; neoplasm of appendix
Parent terms: is a intestinal benign neoplasm; is a Cecal Neoplasms
Evidence codes: IEA electronic annotation

Associated genes (3):
- Daxx (Daxx-like protein): implicated via orthology, IEA based on DAXX (Hsa)
- mil (milkah): marker via orthology, IEA based on NAP1L1 (Hsa)
- Nap1 (Nucleosome assembly protein 1): marker via orthology, IEA based on NAP1L1 (Hsa)
